Organism: Drosophila melanogaster
Source: FlyEnrichr library WikiPathways 2018
Set type: genes taking part in a curated pathway

Genes (9):
ChAT, comt, Ddc, Gad1, Hdc, Hn, ple, Tbh, Trhn

Set: Biogenic Amine Synthesis WP125
